microRNA set: TMCC1
Species: Homo sapiens
Database: miEAA, miRTarBase mature

microRNAs (47):
- hsa-miR-6830-5p
- hsa-miR-4693-3p
- hsa-miR-222-3p
- hsa-miR-4733-5p
- hsa-miR-3149
- hsa-miR-3658
- hsa-miR-6743-5p
- hsa-miR-496
- hsa-miR-4262
- hsa-miR-3713
- hsa-miR-4676-3p
- hsa-miR-187-5p
- hsa-miR-4736
- hsa-miR-6721-5p
- hsa-miR-6814-5p
- hsa-miR-6504-3p
- hsa-miR-6828-5p
- hsa-miR-548c-3p
- hsa-miR-640
- hsa-miR-103a-3p
- hsa-miR-657
- hsa-miR-6761-5p
- hsa-miR-16-5p
- hsa-miR-1-3p
- hsa-miR-181d-5p
- hsa-miR-3169
- hsa-miR-892c-3p
- hsa-miR-3936
- hsa-miR-4761-5p
- hsa-miR-6869-5p
- hsa-miR-181c-5p
- hsa-miR-3662
- hsa-miR-548v
- hsa-miR-486-3p
- hsa-miR-7856-5p
- hsa-miR-4688
- hsa-miR-324-5p
- hsa-miR-26b-5p
- hsa-miR-181a-5p
- hsa-miR-651-3p
- hsa-miR-452-5p
- hsa-miR-8081
- hsa-miR-3680-3p
- hsa-miR-221-3p
- hsa-miR-6892-5p
- hsa-miR-26a-5p
- hsa-miR-181b-5p
